# PMC6047913 F6

Organism: Homo sapiens
Source: Enrichr library PFOCR Pathways 2023
Set type: genes read from a pathway figure of a published paper
Resource: https://pfocr.wikipathways.org/

Genes (10):
CD14, DAO, DAXX, ECSIT, FLNA, JUN, MKKS, MOS, MPI, TAB2

Study: PMC6047913
